GO term: protein-lysine-acetyltransferase activity
Species: Sus scrofa
Database: Gene Ontology annotations
Description: Catalysis of the reaction: L-lysyl-[protein] + acetyl-CoA = N6-acetyl-L-lysyl-[protein] + CoA + H+.
Identifier: GO:0061733
Synonyms: peptide-lysine-acetyltransferase activity; peptide-lysine-N-acetylase activity; peptide-lysine-N-acetyltransferase activity; protein acetylase activity; protein acetyltransferase activity; protein-lysine-N-acetylase activity
Parent terms: is a protein N-acetyltransferase activity
Child terms with annotated genes: histone acetyltransferase activity (29); tubulin N-acetyltransferase activity (1)
Aspect: molecular function
Evidence codes: IBA biological aspect of ancestor; IEA electronic annotation

Genes annotated directly (3):
- ESCO2 (establishment of sister chromatid cohesion N-acetyltransferase 2): enables, IBA
- NAA50 (N-alpha-acetyltransferase 50, NatE catalytic subunit): enables, IBA; IEA
- ESCO1 (establishment of sister chromatid cohesion N-acetyltransferase 1): enables, IBA; IEA

Genes annotated directly: enables, IEA (18):
BLOC1S1 CLOCK CREBBP EP300 GTF2B HAT1 KAT2A KAT2B KAT5 KAT6A KAT6B KAT7 KAT8 MCM3AP NAA60 NAT8 NCOA1 NCOA3

Further genes annotated to more specific terms (15):
- A0A287BPL9
- ACRBP (acrosin binding protein)
- ATAT1 (alpha tubulin acetyltransferase 1)
- ATF2 (activating transcription factor 2)
- BRD1 (bromodomain containing 1)
- BRPF3 (bromodomain and PHD finger containing 3)
- GTF3C4 (general transcription factor IIIC subunit 4)
- ING3 (inhibitor of growth family member 3)
- JADE1 (jade family PHD finger 1)
- KAT14 (lysine acetyltransferase 14)
- MEAF6 (MYST/Esa1 associated factor 6)
- NAA40 (N-alpha-acetyltransferase 40, NatD catalytic subunit)
- TAF10 (TATA-box binding protein associated factor 10)
- TAF9 (TATA-box binding protein associated factor 9)
- USP22 (ubiquitin specific peptidase 22)
